cortical microtubule cytoskeleton
Homo sapiens, Harmonizome dataset COMPARTMENTS Text-mining Protein Localization Evidence Scores

The portion of the microtubule cytoskeleton that lies just beneath the plasma membrane. (Gene Ontology, GO_0030981)

Set type: cellular component
Association: protein-cellular component associations from automated text-mining of biomedical literature
Measurement: association by text-mining

Genes (62):
- TUBA1C (tubulin alpha 1c)
- MAP4 (microtubule associated protein 4)
- TUBA3D (tubulin alpha 3d)
- TUBA3C (tubulin alpha 3c)
- PSORS1C2 (psoriasis susceptibility 1 candidate 2)
- LEFTY1 (left-right determination factor 1)
- TUBA1A (tubulin alpha 1a)
- MAP2 (microtubule associated protein 2)
- LEFTY2 (left-right determination factor 2)
- CLASP1 (cytoplasmic linker associated protein 1)
- TTLL9 (tubulin tyrosine ligase like 9)
- MAPT (microtubule associated protein tau)
- TRMT1 (tRNA methyltransferase 1)
- WNT8A (Wnt family member 8A)
- TTLL1 (TTL family tubulin polyglutamylase complex subunit L1)
- TTL (tubulin tyrosine ligase)
- ANO5 (anoctamin 5)
- KANK1 (KN motif and ankyrin repeat domains 1)
- SIVA1 (SIVA1 apoptosis inducing factor)
- KIF21A (kinesin family member 21A)
- USP4 (ubiquitin specific peptidase 4)
- MAP7 (microtubule associated protein 7)
- DIAPH2 (diaphanous related formin 2)
- BOLL (boule RNA binding protein)
- MAPRE1 (microtubule associated protein RP/EB family member 1)
- ATN1 (atrophin 1)
- DCTN2 (dynactin subunit 2)
- TXNL1 (thioredoxin like 1)
- EVL (Enah/Vasp-like)
- CEP135 (centrosomal protein 135)
- VPS11 (VPS11 core subunit of CORVET and HOPS complexes)
- PPFIA3 (PPFI scaffold protein A3)
- ERC1 (ELKS/RAB6-interacting/CAST family member 1)
- PPFIA1 (PPFI scaffold protein A1)
- KIF11 (kinesin family member 11)
- CNTLN (centlein)
- DIAPH3 (diaphanous related formin 3)
- CHL1 (cell adhesion molecule L1 like)
- NDEL1 (nudE neurodevelopment protein 1 like 1)
- ARG2 (arginase 2)
- AGAP2 (ArfGAP with GTPase domain, ankyrin repeat and PH domain 2)
- NUMA1 (nuclear mitotic apparatus protein 1)
- ECT2 (epithelial cell transforming 2)
- USP9X (ubiquitin specific peptidase 9 X-linked)
- GPR176 (G protein-coupled receptor 176)
- TUBB (tubulin beta class I)
- DCTN1 (dynactin subunit 1)
- CCNA2 (cyclin A2)
- NIN (ninein)
- STOM (stomatin)
- CYCS (cytochrome c, somatic)
- TPX2 (TPX2 microtubule nucleation factor)
- CCNB1 (cyclin B1)
- PTS (6-pyruvoyltetrahydropterin synthase)
- PTBP1 (polypyrimidine tract binding protein 1)
- PAFAH1B1 (platelet activating factor acetylhydrolase 1b regulatory subunit 1)
- IQGAP1 (IQ motif containing GTPase activating protein 1)
- MGAT4C (MGAT4 family member C)
- PCNT (pericentrin)
- EEF1A1P6 (eukaryotic translation elongation factor 1 alpha 1 pseudogene 6)
- PTGS1 (prostaglandin-endoperoxide synthase 1)
- SLC25A16 (solute carrier family 25 member 16)
